Organism: Homo sapiens
Source: Harmonizome dataset NURSA Protein Complexes
Set type: protein complex
Association: protein-protein complex associations by identification of protein in complex recovered using IP-MS
Measurement: protein complex by immuno-precipitation followed by mass spectrometry

Genes (246):
PRRC2A, UBQLN2, PTMS, HNRNPA3, RCN1, RPL17P39, CNPY2, MDH1, TCP1, HSPA1B, PSMA8, CALU, CCT6A, YWHAE, HSPH1, PARD3, KPNA1, HSPA4, ANXA1, CAPG, HNRNPD, GNPDA1, PCMTD2, EIF3B, EEF1D,
GMPS, PFAS, SERPINB1, SET, RPL29, BASP1, SNRPA1, CAPZB, ACTC1, SFPQ, TRIM28, CCT3, PSMD3, GLOD4, HNRNPAB, CHTOP, COPG1, CCT2, UBL4A, NUCLEOLIN, CCDC124, PDXDC1, RBBP5, CFL1, POLD3,
PCBP1, SFN, RPL9, GTF2IRD2B, CDC5L, CCDC59, STIP1, SQSTM1, SOD1, VAT1, VIM, IARS1, RPS3, SARNP, CLIP1, NUMA1, RPL7A, TPM3, PRDX5, HYOU1, TRIM25, SERBP1, HSPA2, TAGLN3, AIMP1,
SH3GL1, TOP2A, ANP32E, EFHD2, GARS1, MAP7, TPM4, GAPDH, UBA1, DDX17, TPD52L2, PSMD1, RPL19, RASSF7, TARDBP, EIF4A2, PPM1G, EIF2B4, DDB1, HSPA6, TPD52, PSMC6, PSMD4, CKB, ACTG2,
HNRNPA1, HSP90AB1, PSMD14, LARS1, ABCF1, PCMT1, SERPINB6, RPS18, PITPNM2, MYL12A, CCT5, RBMXL1, CNN2, TRIP13, FASN, CAD, ANXA3, EXOSC10, TUBB2A, XPO4, NAP1L4, LDHB, FTH1, EEF1G, DARS1,
MAGED2, STMN1, KIF5B, MAT2A, PRDX1, HSPA9, ZYX, SPAG5, IQGAP1, TOMM34, DCD, NUDC, PDE3A, PPP1R2, TUBA3E, HNRNPR, FLNA, EIF4B, RASSF8, ATP6V1A, AHCY, PFDN2, EXOSC4, RPL7, BABAM1,
PRDX2, GLO1, ANXA4, TRIM21, HK2, MYH9, HSP90AA1, MYL9, KARS1, JPT2, GPN1, NDRG1, TRAFD1, PCNA, CLNS1A, RPLP0, HSPB1, HNRNPU, VCP, COPZ1, RPL6, RPL11, EEF2, CAPZA1, RPL26L1,
PHGDH, TMOD3, PDIA3, ALYREF, SYNCRIP, PDIA4, PGAM1, EBNA1BP2, MSN, RPS4X, CTNND1, ACLY, HSPA8, RPL8, LDHA, MAP4, KPNB1, YBX1, SEC16A, TAGLN2, TP53BP2, ALDOA, EPRS1, RPS3A, PGK1,
GANAB, HNRNPM, EIF3E, PPA1, MAT2B, LRRFIP1, HNRNPA2B1, ANXA5, VARS1, TPI1, OGFR, AARS1, NACA, RPL12, PSMC2, EEF1B2P3, DDX20, YWHAB, CEP170, LMNA, RPL23A, RPL24, LASP1, BAG2, PRKCSH,
PLIN3, TKT, PRKAR2A, TUBB, FLYWCH2, RPL3, HSP90B1, DDX3Y, RPL5, HSPA5, PAICS, SLX9, BAG6, PABPC1, TBC1D1, TUBB4B, PDCD6IP, GTF2I, MAD1L1, AIP, CCAR2

Gene set: BL3602 (TP53BP2)
